# GO0042834 peptidoglycan binding

Organism: Homo sapiens
Source: miEAA, miRWalk GO mature

microRNAs (11):
hsa-miR-19a-3p, hsa-miR-146a-5p, hsa-miR-192-5p, hsa-miR-215-5p, hsa-miR-335-5p, hsa-miR-16-5p, hsa-miR-106b-5p, hsa-miR-19b-3p, hsa-miR-105-5p, hsa-miR-193b-3p, hsa-miR-100-5p
